bladder exstrophy-epispadias-cloacal exstrophy complex
Rattus norvegicus, Alliance of Genome Resources disease annotations

A physical disorder that is characterized as a spectrum of anomalies involving the urinary tract, genital tract, musculoskeletal system and sometimes the intestinal tract.

Identifier: DOID:0080173
Synonyms: Bladder Exstrophy and Epispadias Complex; BLADDER EXSTROPHY-EPISPADIAS-CLOACAL EXTROPHY COMPLEX; exstrophy-epispadias complex
Parent terms: is a physical disorder; is a Epispadias
Child terms with annotated genes: bladder exstrophy (1)
Evidence codes: IEA electronic annotation

Associated genes (1):
- Tp63 (tumor protein p63): implicated via orthology, IEA based on TP63 (Hsa)
